# Nr1d1 (nuclear receptor subfamily 1, group D, member 1) (part 1 of 5)

Organism: Mus musculus
Source: TFLink, small- and large-scale evidence

Targets (15725):
Uchl4, Spmap2l, Pm20d1, Amz2, Pdzrn3, C9, B4galnt4, Steap2, Snrpa, Coro1c, Tmed4, Loxhd1, Bloc1s6, Rnf208, Dbn1, Ntsr2, Osbpl11, Ifi27, Dsg2, Dctn6, Sf3b3, Strbp, Hbb-y, Wbp2, Lpar6,
Or4f62, Blnk, Stxbp2, Dis3l, Ank, Tmem212, Msrb2, Ifnab, Zhx1, Zfp945, Rps6kb1, Or52ad1, Ankrd37, Dimt1, Plekho1, Meox1, Gask1a, Gins4, Hnf1a, Spg21, Ighv1-11, Hps1, Skp1, Cimip2a, Cnep1r1,
Ifngr1, Npffr2, Smad1, Riok2, Slc30a4, Slc22a12, Adamtsl5, Gnl3l, Acsl3, Tbxa2r, H2-DMb2, Htatsf1, Cog7, Pwp1, Alkal2, Fyb2, Cyp2c50, Galnt17, Krtap13-20, Galnt18, Tbx5, Dnajc5g, Setd1b, Mcm8, Hectd2,
Ctla2b, Egr1, Mmd, Traj53, Ap5s1, Pde10a, Slc27a5, Serpina9, Zfp1005, Kmt5b, Emc9, Cdk19, Zfp580, Scaf1, Lpcat3, Ppt2, Memo1, Rps5, Lbx2, Rec8, Pgap2, Dapk2, Padi4, Zdhhc5, Larp7,
Leprot, Cpne4, Lgals9, Hk3, Prkx, Spr, Ears2, Tgfb1i1, Zfp236, Sting1, Uqcrfs1, Man2b2, Ctdspl, Tomm40, Rnf181, Fbxo30, Crat, Mip, Hspb7, Elp5, Gna11, Mrm2, Stk10, Hoxa9, Pigt,
Pomp, Tmprss13, Or14j2, Thap1, Zfp940, Arid2, Map3k3, Tnfsfm13, Pla2g4a, Angptl1, Zcchc2, Nudt19, Gm4131, Leap2, Yaf2, Snapin, Nr2f6, Bmyc, Apobr, Tmem108, Tasor, Etv5, E2f4, Ampd2, Tgm2,
Npdc1, Ripply1, Ndfip2, Rad51c, Ankrd52, Nfil3, Ubl4a, Smc4, Stoml3, Pum1, Adam29, 9930111J21Rik2, Coro2a, Fzd4, Gcdh, Tnfaip8l2, Setd1a, N4bp1, Ddc, Rpl34, Dock8, Dusp18, Fbxl15, Baiap2l1, Itpka,
Pebp1, Zfp9, Inpp5e, Fbxl17, Prss37, Paqr8, Adgrg3, Ass1, Gna14, Syn2, Scn2a, Mdfic, Siglech, Dnajb4, Cfap157, Aplf, Rhbdd1, Avpi1, Gm10974, Dnajb3, Nup153, Trib1, Sfxn4, Txndc15, Serpina1c,
Wdpcp, Il18rap, Tbc1d7, Grhpr, Fer, Dusp19, Jcad, Tmem243, Mocs1, Ptpn20, Adsl, Ndst4, Nrm, Hs3st3b1, Cers6, Ppara, Cyp2c69, Kdm1a, Myl6b, Prkar1a, Mtcl2, Timcc, Enpep, Rnf8, Ccdc40,
Gtf2h1, Nrbp1, Adcy3, Thsd7a, Usp54, Parl, Zmynd11, Ccl3, Atp8b5, Rpl29, Krt18, Yif1b, Vldlr, Plau, Top3a, Anxa11, Tmem45b, Eif3a, Fbxw10, Cd300e, Katnb1, Ccl25, Ddx20, Ube2c, B3galnt1,
Phactr1, Rps13, Pfas, Gtf2a1, Scly, Hpdl, Pamr1, Tsc22d1, Snn, E2f3, Zfyve21, Parp6, Vps35, Rnf11, Prex2, Rdh10, Treml1, Cycs, Mcee, Rfc2, Ntsr1, Urah, Atp10a, Phf11, Rbak,
Slmap, Dgcr6, Ctsl, H2-Ob, S1pr5, Acsl1, Fmnl3, Anxa3, Pigx, Ahcyl2, Nkx2-1, Josd2, Blvra, Habp2, Dcp1b, Mettl26, Maf1, Abca3, Plxnc1, Mmp28, F12, Ccdc174, Fxn, Duxf4, Abca4,
Plekha5, Akr1b1, Topbp1, 4933427D14Rik, Hes7, Cox6a2, Rab7, Serhl, Ca10, Ptger4, Nop14, Ywhae, Myo6, Klhl18, Lrrc40, Plcb2, Fam135a, Prkar1b, Lrfn3, Ipo11, Cpne6, Tek, Entpd3, Zkscan2, Abcb5,
Pak1, Emsy, Ipo9, Fam171a1, Zfyve27, Mark3, Odad4, Trbv12-2, Lpp, Col25a1, Atp6v0b, Lrrc57, Med12, Best1, Dipk1a, Igdcc4, Angel2, Erh, Agmo, Gcgr, Cimap1b, Cyrib, Sdr16c5, Fgf9, Ubr4,
Pald1, Cep43, Med27, Haus7, Robo2, Gfm1, Kdm4c, Purb, Slc17a3, Rhbdl3, Clec4a3, 1700001O22Rik, Kctd19, Gm10941, M6pr, Pdlim7, Luc7l2, Rgl1, Mpdu1, Alg11, Ftl1, P3h2, Gm10961, Trpc4ap, Brap,
Gas2l3, Ptpa, Wfdc11, Zgrf1, Wdr83, Gm12353, Cfap263, Trgv7, Nopchap1, Orm1, Lck, Ildr1, Drc1, Tm6sf1, Ap4b1, Mndal, Ercc2, Icmt, Msx3, Muc2, Cep131, Fam124b, Sec23ip, Zfp592, Utp20,
Sem1, Efcab14, Neil3, Shisa4, Zfp780b, Xkr6, Cys1, Zcchc4, Slc10a7, Ppic, B3gnt9, Ikbkb, Csrp3, Adipor2, Fgd1, Rasa1, Nedd4l, Slc16a10, Asb10, Lcmt1, Trps1, Abl2, Maf, Polr3c, Gm7008,
Plekhf2, Alg12, H2ac25, Dpp10, Marchf1, Sspo, C2cd2, Or51i1, Fyn, Fabp7, Gatad1, Csf2, Cdc42bpa, Dnaaf5, Tdrd1, Nhlh1, Snapc2, Tbrg1, Auts2, Rdh12, Rai2, Prpf18, Rgs14, Cnmd, Hdc,
Dus3l, Osbpl2, Ramp2, Supt6, Flnb, Eif2b3, Ddx18, Pdxp, Ufsp1, Phc2, Rin3, Aspdh, Rph3al, Slc44a5, Cmtm3, Hbq1a, Tra2b, Serpina1a, Ms4a15, Tcf23, Unc45b, Zkscan4, Gnai2, Vwa5b2, Eef1akmt4,
Chst11, Smim8, Sez6l, Ikzf2, Atoh8, Ring1, 2900026A02Rik, Apoc3, Lcat, Rundc3b, Itgb4, D630045J12Rik, Wwp1, Chchd4, Pip4p2, Sncaip, Mindy1, Tprn, 3110001I22Rik, Kat7, Nr1d1, Sec61b, Zmynd12, Vmn1r194, Cyp4f16,
Gja4, Dmac1, Klk13, Cltb, Thsd7b, Utp14a, Ces4a, Ankrd9, Bbs9, Zcchc10, Sp3, Muc1, Neu4, Rxfp4, Ccna2, Disc1, Mex3d, Ankrd50, Bub1b, Hsph1, Ascc2, Ebpl, Tmem115, Nudt16l1, Elmod3,
Cyp7b1, Tab2, Dstyk, Tmem68, Rsl24d1, Mrpl2, P2ry12, Cdc42ep4, Srpk1, Asph, Msn, Zfp551, Acyp1, Mb21d2, Ptprz1, Ciao1, Arsi, Utp3, Pglyrp3, Vps41, Pcdhgb7, Gm20503, Chek1, Mlycd, Tle5,
Maoa, Rsrc2, Mettl27, Gm20390, Mttp, Htra1, Wscd1, Zfhx4, Dpf1, Zfp41, Etfdh, Rab8b, Cenpp, Lrrc9, Tpd52l2, Rhd, Taf11, Lrmda, Taf13, Itgal, Smarcd2, Zfp655, Mtmr10, Ercc6l, Srm,
Slc50a1, Rexo5, Dnlz, Fbxo47, Gng7, Mtcl1, Grik4, Ms4a6c, Caln1, Gpr84, Smpd3, Mapk10, Ptma, Ubqln4, Gpcpd1, Ppfibp2, Abca15, Tnnt1, Arid5b, Gm11175, Atad1, Pinx1, Fzd2, Copa, Pi16,
Tmem65, Fars2, Cygb, Exosc7, Ccdc7b, Nckap5l, Apob, Slc17a9, Mcts1, Numbl, Rnf167, Snurf, Spg7, Efhd1, Ahcy, Cbx8, Rbm42, Tdrd5, Tmed5, Creb3l2, Cbll1, Ccdc33, Snx31, Polr3g, Cacna1s,
Spsb2, Gm14305, Gm8113, 2200002D01Rik, Fxyd5, Spag5, Fmc1, Ece2, Akr1c13, Ppm1e, Cwc27, Shprh, Yars1, Cxcl11, Ptpn5, Prpsap1, Cggbp1, Gmfb, Pex10, Dusp5, Odad3, Kctd17, Bub3, Banf1, Tm7sf3,
Hrk, Atoh1, Sprtn, Akirin2, Rab3il1, H2bc12, Sptlc2, Atad5, Elac1, Ly96, Rarb, Cacng3, Sdf2l1, Dsg1b, Gzmm, Sfswap, Mkx, Cdh18, Crtc3, Chst13, Nqo2, D930048N14Rik, Ptpn11, Rnf138rt1, Trappc2,
Cfap53, Wdr54, Cntnap3, Gm28042, Gm14326, Cd14, Vps51, Cep63, Dynlt2b, Nt5dc2, Rsph10b, Ssc4d, Mtnd4, Slc38a3, Fer1l4, B3galt4, Myo19, Myct1, Kcnk9, Tmem41b, Arsk, Cnih1, Col14a1, Fam181b, Slc67a2,
Dpy19l1, C1qtnf4, Cdk5r1, Med12l, Tzmp1, Brsk2, Rab25, Bclaf3, Itga10, Prss32, Itm2c, Wapl, Krtap9-21, Dync1li1, Lpcat1, Septin12, Npc2, Mbd5, Pcid2, Fam120a, Lrrtm1, Cables2, Cyp4a31, Ppp1r1b, Rfx7,
Abhd2, Spast, Nkiras1, D16Ertd472e, Tfg, Hrob, Cldn13, Nup88, Tbc1d5, Mgrn1, Acad11, Nrn1, Mphosph8, Pnldc1, Srgap3, Cacng4, Cbfa2t3, Lrrc42, Zswim4, Trappc11, Atp11b, Get3, Sdhaf4, Adtrp, Scarb2,
Prkag2, Zcchc8, Stk24, Eps8l3, Gins1, Fam216a, Mras, Nwd2, Slc35f3, Setd3, Msh4, Rexo1, E2f7, Dnajb5, Paqr6, Tmem80, Ppil1, Baiap2l2, Izumo4, Plppr1, Sash3, Or10ad1, Ldhd, Zfp454, Flcn,
Vsig10l, Macf1, Mprip, Clec4n, Hivep1, Leo1, Sbf2, Mrpl52, Ube2o, Mrgprx2, Gne, Slirp, Palld, Ndufab1, Rev1, Itpa, Grp, Amigo3, Mtx2, Creb3l3, Plcl1, Gprasp2, Myef2, Hmgb1, Anxa4,
Stt3b, Nup62cl, Phkg1, Insc, Lyst, Ubr3, Acp6, Gigyf2, Ttpa, Atp6v0e2, Efcc1, Ces1b, Tiam1, Ythdf1, Speer2, Spata33, Tex261, 5730522E02Rik, Lmo7, Sult2a5, Caskin2, Nkx2-2, Zfp652, H2-T24, Gm15013,
Lonrf3, Nifk, Cdk2, Slc6a4, Pknox2, Glis1, Zfp119a, Cd3g, Mpp2, Lrfn4, Cat, Nt5dc3, Dync1i2, Mad2l1, Eif2d, Tmem215, Mest, Zfp94, Dnajb1, Zfp764, Wiz, Nrde2, Or4k35, Ltk, Tfb1m,
Gm4894, Wnt2b, Ankrd35, Rpl19, Eeig2, Prss57, Brinp1, Tfpi, Sytl1, Trdmt1, Rnf170, Tbcb, Dlgap3, Mlf1, Atp1a3, Mesp2, Plxnb3, Aldh3a2, Il21, Tap1, Ccndbp1, Sarm1, Slc2a6, Lsm10, Sema3f,
Mslnl, Cyp2b9, Sec22c, Wnk1, Gpr21, Adam11, Pcna, Ammecr1l, Mrpl35, Phldb3, Slc9a7, Scrg1, Snx9, Diaph1, Zfp180, Snf8, Pacsin3, Klk1b1, Dpp7, Chm, Dlg3, Zfp407, Rgr, Cdc73, Tbx21,
Ins2, Dnm1, Bcl7b, Zfp111, Rhog, Cenph, Iftap, Elavl2, Irag2, Knl1, Traf2, Srd5a1, Slc22a28, Slc5a12, Slco3a1, Or1o3, Lrsam1, Stac2, Ppp1r12a, Stx3, Or13j1, Fcmr, Rplp0, Epha1, Endov,
Ccdc62, Ppp1r3e, Gpsm2, Map4k2, Galk2, Timm8a1, Zfp1006, Kdm6b, Sgo1, Il12b, Grk3, Fes, Itfg1, Fam53b, Abhd15, Pepd, Nfix, Cyp2d22, Colec12, Dusp14, Niban3, Ipo8, Ston1, Dennd1b, Pdk4,
Mfap2, Hvcn1, Socs7, Pdilt, Cinp, Lrrd1, Wfikkn2, Lpcat2, Atosa, Tlr11, Dpep3, Slc35b1, BC051019, Wdr95, Pou2f1, Brd8dc, Htra3, Aqp3, Cdc42ep3, Erbb2, Meig1, Havcr1, Or13a28, Mettl17, Mob2,
Golga3, Akap10, Fads1, Rdh5, Tmem86a, Tcf4, Bicd1, Entrep1, Pla2g15, Mrpl30, Mtor, Mtrex, Zfp563, 1810062G17Rik, Ackr3, Psmd7, Gpr179, Mkln1, Vwce, Phf19, Lactb2, Tspan8, Htatip2, Cmtm6, Ldlrad4,
Slit1, Trpt1, Cym, Tmem201, Smarcal1, Metrnl, Or5b101, Vmn1r90, Sh2b2, Egfr, Eno1, Or9m1b, Aebp2, Mup8, Fabp4, Spaca9, Ep400, Igfn1, Msantd2, Cnnm1, Xpo1, Zfp663, Angpt2, Scap, Hoxc6,
Cryba2, Dmrt3, Grsf1, Zfp688, Piezo2, Tmem33, Gle1, Il33, Adipor1, Cfap44, Ntan1, Nol6, Sult6b1, Poln, Pdk3, Cited4, Nek7, 6430550D23Rik, Rbm14, Snap47, Rufy2, Cd2ap, Vwa8, Pdzd8, Atxn7l3,
Lrp10, Fli1, Crebl2, Tent4a, Gm21992, Slc15a2, Rab24, Il4, Aplp1, Adcy6, Mageh1, Slc25a34, Pank3, Zfp35, Fan1, Dcaf7, Or13n4, Wrap53, Vmn1r40, Esyt1, Itgb3bp, Ptges, Eva1c, Ankub1, Bmpr1b,
Trim39, Arhgap35, Crybg1, Smim19, Nrxn3, Arl6ip1, Prr14l, Mpp3, Gm10717, B4galt4, Tab1, Hgh1, Pbx1, H2ac6, Trim68, Bard1, Sco2, Or11g25, Onecut1, Rpl35a, Commd4, Aarsd1, Rbbp6, Med1, Psd3,
Thumpd3, Cope, Pdzk1, Ltbp2, Kansl1l, Serpinb2, Tnfsf8, Slx4, P3h4, Serpinb9, Or52d3, Tmem107, Smim7, Slc27a2, Mmut, Dux, Sytl4, Grb7, Kcnn2, Zdhhc18, Borcs6, Zbed3, Nlrp3, Kcnh6, Ogfr,
Plod2, Tyro3, Nhlrc1, Focad, Gba1, Cnot12, Abca6, Cyld, Foxk1, Abca14, Ybey, Zfp358, Pex13, Ap2s1, Ighmbp2, Slc26a4, Sgo2, Gas7, Mgat4e, Mims1, Myoz1, Eny2, Slit2, Prr29, Cacna1f,
Acbd6, Spry4, Kcnh4, Cxcl2, Hsd11b1, Fam178b, Tecr, Atg2a, Nt5m, Fmod, Rpl4, Adamts6, Commd1, Ccdc167, Cdc42se1, Slc6a16, Vps4a, Rpa3, Cep70, Nipal3, Chrnb1, Ltbp1, Txndc5, Thap4, Lpgat1,
Cysltr1, 1700010I14Rik, 4930455H04Rik, Zbtb20, Rai14, Dach2, Churc1, Dpm2, Snrpa1, Gpr152, Tnfsf13, Gm11168, Rapgef1, Prkd3, Klhl3, Adam30, Brca1, Efna2, Ggt5, Rpl17, Arhgef28, Porcn, Pitpnm1, Acaa1b, Bach2,
Prtn3, Ccdc122, Bdh2, Brf2, Chkb, Tysnd1, Ccdc60, Fis1, Wrnip1, Ubtd2, Cfp, Pigm, Avpr1a, Fndc3a, Dhx30, Dgcr8, Psmg1, Atxn10, Fem1c, Clec4d, Cacnb2, Ppp1r10, Pcsk6, Arhgap4, Adh6a,
Ecm2, Adam8, Ptch1, Ndufb11b, Gusb, Atp6v1b2, Epc1, Gpatch2, Noxa1, Myl6, Arhgef16, Mboat1, Slc4a7, Pdlim4, Atox1, Vps29, Creld2, Ppp3cc, Irf6, Zfp598, Nubp1, Nelfe, Cemip2, Ubxn1, Ss18l1,
Tmem106b, Ttll5, Slc29a3, Ccnl2, Gjb6, Mrps28, Cldn22, Lrch3, Adarb2, Mapk6, Daxx, Polr1g, Ache, Gprin1, Ceacam20, Zfand2a, Tmt1b, Rassf9, Ppp1r12c, Fahd2a, Gimap1, Prdm1, Heg1, Fignl2, Ndufa1,
N4bp2l2, Ca2, Mgst2, Lhpp, Sult2a4, Hc, Serpina6, Aldh1l1, Man2b1, Wdr48, Ndel1, C1qtnf5, Pex16, Col9a3, Med30, Hus1, C2, Snrpe, Cchcr1, Crygb, Abce1, Sfxn2, Cnpy3, Psmc5, Pomk,
Cela2a, Ccdc157, Me2, Larp1, Gm20458, Gpr153, Glrp1, Pgd, Mpped2, Pbld1, Igkv1-132, Gm6658, Gdpgp1, Zmynd10, Mroh3, Lmo2, A830005F24Rik, Zfp770, Dnajc17, Xlr3c, Hspa1a, Tpk1, Commd5, Dnajb7, Polr1e,
Slx1b, Ambp, F2, Brme1, Chfr, Cblc, Timd2, Rnf2, Mapk11, Atf4, Rc3h1, Or7g25, Pkib, Ch25h, Sptb, Mrpl27, Grpr, Agap1, Sugct, Ppp2r3d, Agpat5, Itgax, Tlr3, Hoxa11, Tmem168,
Polr1has, Rbm34, Grin1, Ms4a7, Camp, Cops7a, Zfp11, Defb19, Casp6, Vipr1, Agap3, Bcl2l13, Wasl, Capn5, Npcd, Chrna4, St3gal4, Tnfrsf11a, Rell1, Rec114, Sirt4, Cd1d2, Cer1, Pex19, Lcn11,
Zfp61, Mtrr, Ppp4c, Stim2, Triqk, Krt39, Marchf4, Adck5, Fam131c, Cdkl4, Bach1, Bcan, Abcd4, Rrp12, P2rx7, Prg4, Rad51b, Prkcd, Lrrc28, H2ax, Nptx2, Abcc4, Slc1a2, Sgta, Ereg,
Il1b, Ecsit, Otud6b, Mrps22, Il17ra, Lrrc10, Pbdc1, Fastkd1, Gjc1, Lcn4, Nfam1, Troap, Tspan5, Vcan, Tubb5, Faf2, Efcab8, Chordc1, Pstpip2, Nup42, Zfp442, Pnrc2, Myl3, Ppie, Atp6v0a1,
Tmem130, Cbr3, Atcay, Cplane1, Otub1, Ift70b, Rassf6, Zfp160, Hmx2, Glra3, Ccdc85b, Smim24, Slc22a17, Gtf2h2, Anxa2, Tfap2c, Plg, Kiz, Pycr1, Rps8, Zfp27, Tprg1l, Atad3a, Txnrd3, Oxsm,
Traf6, Lrrc3c, Dmxl1, Ihh, Ints8, Vhl, Cbln3, Eef1e1, Stag1, Ctnnbip1, Dtwd2, Virma, Rb1, Mcc, Fbxo48, Hcls1, Taf5l, Syngr2, Fam174b, Gmpr2, Fuz, Cog3, Gm20538, Ska1, Vamp4,
Ca9, Fabp3, Serpina3k, Icam2, Fer1l5, Smc5, Tusc1, Plcd4, Arhgap15, Cers4, Cfap161, Pus10, Baz1a, Mrpl38, Crabp2, Mier3, Tceal9, Ift70a1, Prkcq, Cxcl1, Cyp26a1, Vtn, Cpsf7, Tnks, Eml3,
Ubtd1, Pycr3, Nup43, Atg16l1, Wipi1, Glt8d1, Hacd4, Eogt, Tagap1, Hmgcl, Ctbp1, Axin2, Ppp1ca, Rbx1, Yjefn3, Icosl, Inpp5a, Ube2h, Cyp2j5, Parp8, Armcx4, Ildr2, Nscme3l, Tbx3, Cep85,
Wdr76, Samd12, Myb, Cabp1, Tyw3, Gsdma, Plac1, Srpra, Fyb1, Ostm1, Ccdc125, Eif3l, Rab23, Vmn1r67, Upf3b, Gm57858, Magoh, Tiam2, Traj37, Slc22a14, Mcrip2, Rpl11, Vps9d1, Garin4, Rprml,
Itgam, Trim28, Rala, Me3, Eif5a, Usf3, Tlx3, Nip7, Krtap28-10, Fam220a, Rnf125, E030030I06Rik, Pih1d2, Dnajc27, Fos, Gpc1, 4921504E06Rik, Crp, Ppp2r5d, Lypd9, Galr2, Ubl3, Gtpbp4, Fundc1, Urod,
Pak6, Gm20695, Scaf4, Usp32, Pfkfb4, Cyp2s1, Pcdhga12, Rasal3, Slc7a10, C1qa, Esr1, Usp43, Slc28a2, Pcdha5, Or6d12, Pole2, Inhca, Tmem127, Pigk, Hmgcs1, Gm8369, She, Prss53, Dnajc19, Skida1,
Chil3, Cacybp, Psme3, Ugp2, Sh2d5, Ankrd61, Prtg, Gm42688, Gsdmd, Taf1c, Itgae, Ncoa4, Dlk1, Cyp4f17, Ccpg1, Sun1, Zfp516, Smarcc2, Gls2, Hadhb, Vamp5, Gdf5, Rab44, Ldlrap1, Siva1,
Spring1, Amot, Cdc14a, Ptprc, Zup1, Efcab9, Sdc4, Tspo, Atp5f1e, Srd5a3, Dot1l, Zswim7, Lgsn, Pafah2, Pde4b, Akr7a5, Gm3248, Bola3, Plekhh2, Carinh, Gcc2, Ndufs6, Atxn7l2, Pou4f1, Vps37a,
Igsf23, Sos1, Miip, Zfp276, Nr4a3, Cxxc4, Opn3, Xrcc3, Rab4a, Rab26, Man1a, Nhlrc3, Cxcl13, Secisbp2, Irf7, Ltn1, Sycp3, Syt14, Aplp2, Mrpl17, Aamdc, Coq8a, Syngr3, Ebi3, Ribc1,
Ube2q1, Scyl3, Cyp1b1, Carm1, Prrg2, Tnfrsf22, Ptprj, Zfp36l1, Adamdec1, Krt86, Krtap4-25, Styxl1, Ankar, Myh11, Slc25a29, Serinc4, Spp2, Trappc14, Tnfsf13b, Hddc3, Mindy2, Tgfb1, Grm5, Clcc1, Insig1,
Vcpip1, Gm42420, Sbno1, Mdm4, Ptpn7, Cfap184, Pirt, Ca5a, Malsu1, P2ry13, Tesk2, Ccdc93, Rnf128, Acss3, Npc1, Tnfrsf17, Slc25a51, F3, Shfl, Atp8a2, Pafah1b3, Tomm40l, Spdef, Nlrp4c, C1qtnf9,
Marveld2, Pelp1, Ccl7, Cenpm, Higd1b, Pmm1, Tbc1d23, Hyls1, Ogfod1, Sox13, Or10aa1, Noc2l, Raver1, Tsku, Ankef1, Stk33, Gid4, Zcchc7, Or13e8, Gm10306, Itgb1bp2, Epb41l4b, Dnajc25, Dtwd1, Sap30,
Dop1b, Crybb3, St8sia3, Slc2a3, Or13d1, Cfap100, Hscb, Ccl9, Gad2, Or14j7, Nacc2, Fgf15, Prss48, Lhx2, Mical2, Timm17a, Pcbp1, Slc45a3, Rab5if, Lrp8, Hspb9, Etnppl, Exoc8, Fbxo34, Mxra7,
Rpap2, Pcdhgc5, Nrg4, Nsun4, Tlk2, Ptgr2, Perm1, Cd93, Tm9sf2, Ubxn10, Chst4, 4930523C07Rik, Jkamp, Sapcd2, Srsf3, Usp27x, Sult1a1, Kcnq1, Pkd2, Mrps17, Cfap206, Cryz, Ifitm2, Dbx2, Arhgap23,
Senp7, Camk2d, Gpr25, Fth1, Nrp2, Nup85, Arrdc4, Polr2l, Arpin, Prdm9, Gm11037, Rsph1, Sorbs1, Abcf2, Mfsd2a, Hsdl1, 1700056E22Rik, Tmem43, Hpd, Prx, Nbeal2, Pcdhga5, Gstz1, Cdt1, Wbp4,
Grtp1, Uqcrc1, Kcnj16, Or5al1, Sox8, Or5w12, Krt36, Rbm24, Gsta5, Rbm41, Ppp1r3d, H2-Q6, Iqce, Gsta4, Blzf1, Kdg4, Nop53, Gm10203, Mettl5, Thoc6, Cldn34c1, Elf5, Uqcc3, Raly, Fam131a,
Atpaf1, Anxa1, Ttll9, Bbs10, Ubxn6, Dynlt4, Cndp1, L3mbtl3, Med11, Adgre1, Pde7b, Fchsd2, Or4d10, Ftsj1, Mrps31, Cc2d1b, Qtgal, Frmd5, Polr1f, Tmem237, Rasgrf1, Nlrp5, Ccdc126, Zfp40, Rhbdf1,
Rps6ka2, Panx1, Camk1d, Hsd3b7, Ift140, Cnot1, Prpf38b, Optn, Melk, Agmat, Zfp12, Khdrbs3, Zfp184, Derpc, Pdpk1, Chuk, Entpd8, Rps18, Rgs7, Myo1f, Upk3bl, H2ac23, Spcs3, Lemd1, Kash5,
Ttc32, Ca3, Glce, Ptpn14, Ctdspl2, Lhfpl7, Hspa1b, Fign, Baz1b, Lemd3, Stk32c, Bmal2, Arfip1, Pex6, Defb45, Ccdc32, Arid1a, Phax, Ptchd3, Tdrd6, Ptcd1, Lix1l, Zfp708, Tspan32, Plcd1,
Uri1, Commd10, Nat8f2, Ssx2ip, Fbxl18, Mrpl51, Klhl2, Ak4, Tnfrsf14, Zfp1002, Dock11, Sort1, Gng2, Tcn2, Rnh1, Or52n2, Gngt2, Mgat3, Hmbox1, Cdkn1a, Slc51b, Zfp143, Ift46, Utp6, Ces1f,
Matk, Gap43, Anpep, Cnot10, Eif3k, Kbtbd12, Gm4491, Cimip4, Rlim, Raet1d, Smim10l1, Reep5, Wdr59, Ndufa11, Arpc1a, Sclt1, Cdcp1, Mblac2, Kirrel1, Arvcf, Wasf2, Atf3, Dscc1, Stxbp5, Entpd6,
Notum, Zkscan5, Prps1, Pcdhb18, Or6b9, Rrp1b, Nr1h3, Sf3a2, Herc4, Ube2e1, Tsc22d4, Rpa1, Glt1d1, 1810024B03Rik, Dip2c, Grhl2, Erc2, Csn1s2a, Wdr38, Mxi1, Cmc1, Slc30a3, Fam110a, Nme3, Nsd1,
Ddx19a, Camk2n2, Sult2a8, Vbp1, Znhit2, Fetub, Kcnab1, Nkg7, Nlgn2, Cenpq, Lrrn3, Cd300a, Tada2a, Lig3, Mmp25, Art5, Zfp932, Zfand4, Dpm1, Pdgfb, Strn, Cimip2b, Zfp990, Zzef1, Pusl1,
Cfap58, Or52e5, Fem1a, Nudt2, Rsf1, Bcl2, Pam, Vcpkmt, Arnt, Flg, Heca, H2-Q10, Cyb561, Cadm2, Zfp804a, Maml3, Il6ra, Trmt13, Hsd17b12, Cd3d, Amy1, Krt82, Or1ad1, Vcl, Pde8a,
Ush2a, Adi1, Rpl41, Nlrc5, Bcl2l11, Pkig, Cers3, Sat1, Serpinb5, Ccdc24, Rab34, Syt12, Poldip3, Ptrhd1, Arl8a, Cdc20b, Ms4a4c, Papss2, Vmn1r198, Nek3, Cyp3a59, Zfat, Zfp574, Crisp2, Dmrt2,
E2f8, Lrr1, Or8h10, Ddx31, Fxyd3, Mterf2, Csnk2a1, Ndrg2, Ttl, Rbm12b1, Khdc4, Vasn, Lce1k, Aasdhppt, Aadat, Timm50, Rnf38, Eif2a, Rab6b, Sncg, Gal3st3, Eif1ad, Paox, Myd88, Ms4a8a,
Mkrn2os, Fastkd2, Ric8a, Mns1, Dync2li1, Aox2, Fbxo2, Cfap61, Mup14, Hdac10, Ighv1-31, Lrrc49, Hgfac, Ubiad1, Rasgrp2, Rab17, Synpo2l, Zfp972, Meox2, Tmem143, Ces2c, Faim, Cops9, Aldh3b3, Dhfr,
Celf6, Slc25a16, Ttc12, Kpna7, S1pr2, Slc39a9, Upf2, Sec24c, Shoc1, Tmem184b, Akip1, Muc5b, Gcat, Kctd6, Entr1, Allc, Ppp2r2b, S100a8, Lsm14a, Edf1, Pigf, Dll4, Bet1l, Map3k12, Vdr,
Pdgfd, Gm19426, Siae, Ermp1, Zfp182, Zbtb49, Map4, Zwint, Gatd1, Lamtor3, Hoxd10, Atp6v1e2, Angpt1, Lyplal1, Atr, Mdn1, Pigh, Map4k1, Ogdh, Chil5, Ifi30, Kmt2d, Zc3hav1, Zfp944, Nap1l5,
Tgm1, Igfals, Or2ag12, Dab2ip, Efs, Kdsr, Or5m12, H2ab1, Thap11, Prkcg, Tlcd3b, Armc5, Tmem216, Atp11a, Ppdpf, Ints13, Cdca7, Frg2f1, Vps72, Btbd17, S100a11, Or52ab7, Pbk, Nhsl2, Serp1,
Zfp938, Szt2, Nanos2, Stat6, Sptssa, Cfap251, Commd2, Cdyl2, D830039M14Rik, Zfp654, Csnk1a1, Atg16l2, Polr3e, Nubp2, Adra2b, Dvl1, Ccbe1, Tmem145, C2cd4b, Fhdc1, Or5d14, A1bg, Slc12a7, Marchf5, Ccdc181,
Ccdc8, Rras2, Adamtsl4, Arfgap1, Slc41a1, Kat6a, Fosl1, Egln2, Exoc6, Cebpb, Col5a1, Fntb, Ncf2, Snx32, Stx2, Actn1, Gm42957, Dnajc10, Plin5, Sec14l4, Sncb, Cadm3, Haghl, Bcat1, Gabrr2,
Dll3, Neto1, Psd, Zrsr2, Mkrn2, Svopl, Vps13a, Vmn1r49, Cpeb3, Hal, Chmp2a, Slamf6, Use1, Odf2l, Cyp11a1, Ube2l6, Akt1, Armcx6, Dusp13, Rskr, Stk38, Cops4, Pcdh12, Echs1, Tmem204,
Grifin, Scn3b, Pola1, Ca8, Arhgef18, Tyw2, Gabrg1, Qars1, Ankrd24, Nt5c3, Fignl1, Cldn7, Recql, Rps6ka5, Ndufa2, Ccdc121rt3, Gm26965, Emc10, R3hdm1, Ssna1, Ccdc120, Tatdn2, Ssh2, Copb1, Hoxb2,
B4galt5, Birc5, Or10x1, Gm14410, Kbtbd7, Acp2, Sbp, Pacrg, Agbl5, Ubn1, Polb, Tatdn3, Ift20, Dhcr24, Col3a1, Rgs9bp, Tgfbi, Rbms3, Recql5, Rab21, C8a, Mal2, Arid4a, Ppp6c, Hrh1,
Acsm2, Rad54b, Pcyt1a, Zfyve9, Trav10d, Or6k6, Speg, Kpna4, Thsd1, Nudt12, Kank3, 4930507D05Rik, Emc8, Shisa2, Ankrd54, Ifitm7, Polk, Orc6, Hp1bp3, Kctd15, Rdh7, Stradb, Cyp4f40, Telo2, Hyal2,
Maneal, Mrpl20, Dnaaf6, Or8b53, Kcnt1, Rnf133, Cpa1, Bhlha15, Nek4, Atpsckmt, Rnf144b, Ddx59, Sf3b6, Gale, Mknk2, Eif3i, Anapc4, Mucl2, Osbpl8, Ilk, Fpgt, Pde7a, Otud5, Tcta, Chi3l1,
Ahctf1, Or1e19, Trappc9, Riox2, Shroom3, Tmem64, Cmc2, Fkbp8, Il18bp, Snrpg, Clec1a, Lmf1, Scamp2, Cend1, Cldn5, Inppl1, Olfml3, Psd2, Snd1, Rufy3, Plxnb2, Apoo, F10, Cxcr5, Wdr36,
Zfp566, Wdr25, Gfod2, Spryd4, Cit, Abcb4, Dgke, Mettl14, Zdhhc24, Myo1e, Erg28, Neurl1b, Foxred2, Cdc25a, Capn3, Rell2, Abraxas2, Rasal2, Ttc4, Clk4, Pard6g, Pef1, Ptgfr, Ccdc158, Dynlt1,
Mc2r, Cstf1, Rmnd5a, Cmklr1, Akna, Samsn1, Cryge, Cnrip1, Gipc2, Ube2b, Rasal1, Ctrb1, Nudt13, Ugt2b38, Pkp3, Sema7a, Kbtbd4, Ccr9, Map3k4, Sumo1, Sec22a, Ypel1, Mcoln2, Gtf2ird1, Rbm33,
Krt10, Cr1l, Afg3l1, Grk6, Nudt5, Gpr176, Spink13, Prox1, Rapgef6, Tuba3a, Acox3, Bud13, Hspbap1, Coa6, Enox2, Zc3h8, Atp8b1, Myh10, Pdgfra, Cct5, Phb1, Crhr2, Psma3, Cfap119, Usp20,
BC051142, Tnfrsf26, Acsbg1, Prr30, Bms1, Kcnrg, Hsd3b2, Appbp2, Bicdl2, Fam76b, Ttc5, Setd6, Bpnt2, Apobec1, Asb4, Glrx5, Wnk2, Itga2, Bag1, Prpf4, Vps13c, Tmc7, Kcnmb3, Laptm4a, Ube2r2,
Sypl2, Cdk12, Otud3, Gosr2, Nudt21, Gbp2, Ankrd39, Baiap2, Prrg1, Sp1, Washc2, Dcaf6, Cmtr2, Deptor, Tmem225, Pkd1, Brat1, Prkab2, Stard9, F2r, Mme, Tent4b, Xpr1, Zfp593, Bahcc1,
Grik3, Plk1, Mplkip, Fam50a, Hdac8, Fam72a, Gm10382, Kcnk6, Bin2, Zfp472, Ctps1, Rap2c, Trmt61a, Asb6, Ptprcap, Zfand5, Stk11ip, Klk11, Mki67, Psma6, Aggf1, Smim14, Nes, Tph1, Nsrp1,
Amacr, Rsu1, Apol9b, Arhgap8, Sertad4, C8b, Ptov1, Or1e1f, Crlf3, Cryba4, Cdh2, Ap2b1, Echdc1, A430033K04Rik, Phf11b, Pofut2, Cry2, Mfn1, Pnp, Lmntd2, Gal3st2c, Gm5084, Slamf8, Slc2a4, Ckap5,
Lrrc14b, Ldb1, Haus5, Socs3, Hspb6, Sh3bp1, Cpap, Zfp85, Hao2, Tgfbr2, Pdzd2, Marchf9, Dnajc4, Ormdl1, Chst7, Arl8b, Josd1, Atf7ip2, Rab3gap1, Pigv, Il5ra, Aars2, Imp4, Dact1, Tnfrsf1b,
Tvp23a, Cela3b, Cox16, Mrps18c, Pdrg1, Rbm12b2, Lao1, Fstl3, Serpinf2, Lrguk, Mlip, Or12j5, Preb, Tasor2, Optc, Ptpn21, Plekha3, Dusp16, Slc38a11, Dlgap1, Wdr75, Msh5, 1700109H08Rik, Clic6, D430019H16Rik,
Trim7, Gfi1b, Ndufb3, Pomt2, Gm13889, Espl1, Psen2, Prss44, Atp1b3, Gpld1, Pctp, Hells, Pds5b, Gstm2, 9530068E07Rik, Plekha2, Mgarp, Pcsk9, Isyna1, Hivep3, Tfcp2l1, Mboat7, Ski, Snw1, Or8b3,
Sigirr, Ppargc1a, Atxn2l, Pkn3, Ogg1, Terf1, Ndufs2, Or4c12, Ddx43, Golga4, Gm10645, Sh3pxd2a, Atic, Bop1, Tmem101, Siah1b, Vrk2, Alkbh2, Dmwd, Rpl15, Ccdc121rt2, Tmtc1, Gm10549, Ston2, Mettl1,
Cyb5a, Ddx41, Zfp518a, Pomt1, Bzw1, Entpd5, Acap1, Pot1a, Zmym3, Camk2g, Met, Nav3, Ino80, Ehd2, Cabyr, Rmdn1, Gm10277, Acte1, Otulinl, Ccdc71l, Or5p73, Trio, Klhl11, Fam43a, Parp3,
Fpr1, Pole3, Gnb1, Efcab5, Cd53, Cd164, Mreg, Gm5431, Dusp7, Itih2, Ssh3, Zfp957, Ackr5, Mrpl53, Bag3, Macrod1, Impdh1, Egflam, Zc3h12d, Hsdl2, Klhl9, Ing4, Slc2a13, Uqcc2, Cpq,
Aak1, Prap1, Tie1, Rap1gap, Inafm1, P4htm, Gm10644, Rpusd2, Nudt16, Syt9, Fbxo3, Btbd8, Gga2, Zmat3, Acvrl1, Rufy4, Picalm, Prelid3a, Plppr4, Carmil3, Snx24, Nfic, Parm1, Mrpl19, Slc23a1,
Cct8, Rrp7a, Zfr2, Hid1, Tuba4a, Garre1, Aplnr, Chrm5, Trip12, Sgsm2, Adat1, Ropn1l, Ddx23, Ndufaf2, A1cf, Rab12, Gan, Mapk1, Tbx15, Srrm3, Neu3, Lyrm4, 2010109A12Rik, 1700001K19Rik, Mmp16,
Smdt1, Ppp2ca, Glt6d2, Pxmp4, Hhatl, Cox7a2l, Mrc1, Shank1, Golga7b, Knstrn, Ubl5, Slc30a6, Acp7, Klc2, Hs3st6, Ibtk, Fam241b, Denr, Rims1, Fzd1, Ttyh1, Ptprb, Mnat1, Smarcad1, Atp2c1,
Dhx29, Ano7, Klf15, Chchd3, Ccdc57, Lama3, Hacd1, Bzw2, Polr3h, Pfdn5, Psmd9, Snrnp70, P3h1, Gm9958, Tmed9, Igkv14-111, Nudt14, Zfas1, Cdk1, Armc2, Usb1, Ing2, Pprc1, Nnat, Odc1,
Wipi2, Eva1a, Trafd1, Cd300ld3, R3hdm4, Idh1, Vwa5a, Gm2a, Cts6, Noxo1, Cyp2a4, Cnih2, Anks1, Sh3bgr, Qtrt2, Tcaim, Cfap97, Ets1, Scube3, Slc15a5, Eef1b2, Neb, Miga1, Itpr1, Ecscr,
Fkbp7, Nol8, Meiob, Csf2rb, Fmo4, Stil, Immp1l, Sec24a, Actb, Trbv2, Ca4, Fancf, Tor1a, Ddx49, Srcin1, Zcchc14, Cdc23, Npsr1, Camk2a, Nkain4, Prkra, Vstm2a, Mecp2, Ago2, Cpt1c,
Gm26741, Snx6, Ifngr2, Ptgir, Nudt15, Ppp1r18, Hrh3, Fap, Scn1b, Jrkl, H2-Aa, Rpl18, Susd3, Tle3, Ocel1, Oip5, Gjc2, Ubfd1, Emd, Gpsm3, Uba3, Klc3, Numa1, Cnot6, Timd4,
Adipoq, Lsm6, C1rl, P4hb, Usp42, Ube2v1, Ica1l, Cdca8, B3gnt3, Lrrc74a, Ak7, Aldh3b2, Zdhhc7, Islr2, Synm, Dlst, Bicc1, Dlg2, Brd4, Tmem214, Trim15, Son, Haus8, Ankrd34a, Mri1,
Rb1cc1, AA986860, Cyth2, Map2k6, Gimap9, Clec9a, Kif20b, Shf, Kiaa0100, Sfi1, Cenps, Fam228b, Camk1, Pphln1, Gm49486, Cyp4a12b, Ldlrad2, Txlng, Brd2, Pgrmc2, Calm2, Hoatz, Tfdp2, Insm1, Bmp7,
Wrn, Kras, Anp32b, Serpina5, Hoxa7, B4galt1, Capn1, Btnl6, Erlin2, Myl9, Gimap4, 1700069L16Rik, Tbpl1, Homez, Map2k3, Defb1, Eif4b, Rimklb, Hsp90aa1, Exoc4, Rdh1, Dnai7, Adgrf5, Tlcd4, Glb1l,
Dnajc2, Cmah, Sfmbt1, Lin52, Cdk4, Crb2, Mpzl1, Pag1, Cltc, Myh7b, Sigmar1, Krtap9-5, Or51a7, Fam111a, Ube2g1, Fabp5, Extl2, Mtnd4l, Lhb, Sf3b1, Mycl, Nagk, Gtf2h5, Mettl13, Mcm10,
Ubac2, Xpo4, Dusp22, Slc7a13, Ect2l, Med14, Lrrc75a, 2810408A11Rik, Or51r1, Med4, Micu3, Ecel1, Hnrnpl, Rad54l2, Tbp, Plpp7, Tmem184a, Ndn, Itch, Mtap, Magi3, Nutf2, Dock2, Zfp942, Hk2,
Trp53bp2, Masp1, Zfp777, Chrm4, Ankrd22, Pglyrp1, Or14a259, Rnaseh2b, Il21r, Pcdhb6, Btrc, Slamf9, Parp4, Nprl2, Arl13b, Nme5, Cyb561a3, Tnnc1, Trim50, Wdr53, Slc7a5, Gpr174, Ergic3, Rpl14, Nufip1,
Arl6ip5, Mmadhc, Mmab, Gar1, Sh3bgrl3, Cln6, Zfp850, H1f3, Tmem19, Pom121, Bud23, Efhd2, Smpd1, Tspan33, 1700102P08Rik, Adnp2, Selenot, Tm9sf4, Vps36, Aunip, Dcaf10, Tal2, Ggnbp2, Zfp696, Slc7a11,
Tent5c, Snapc1, Bmp5, Msh3, Msrb1, Gucy1a2, Slc45a4, Prob1, Ntf5, P2rx2, Pgam5, Ethe1, Cbr2, Wfdc18, Ptpn13, Zbp1, Acot1, Ate1, Cebpzos, Txn1, Cacfd1, Myo18a, Tsr1, Alyref2, Mtmr7,
Fhad1, Them5, Rap1b, Rhbdd2, Srrm2, Frmpd1, Ppp1r16a, Angpt4, Prss2, S100a13, Psmf1, Rsad1, Slc2a9, Prr18, Ifitm5, Podnl1, Upk1a, Tbca, Dapl1, Maged2, Eef1akmt1, Tmem184c, Pithd1, Slc45a1, Map7,
Stxbp5l, Hps5, Casp4, Cox8b, Snx2, Ido1, 1700031F05Rik, Cep170, Alpl, Tg, Jag1, Ndufa10, Tbc1d10c, Rusc1, Tmem88, Celsr2, Ttc13, Or9m2, Slc22a15, Polr2a, Relch, AY074887, Cops7b, Coxfa4l3, Krtap3-1
